# Familial Periodic Paralysis

Organism: Homo sapiens
Source: Harmonizome dataset DisGeNET Gene-Disease Associations
Set type: disease
Association: gene-disease associations curated from genetic association studies
Measurement: genetic association by data aggregation from genome-wide association and other genetic association studies

Genes (17):
KCNJ2, PRKAA1, CACNA1S, SCN4A, FAH, KCNJ18, PRKAB1, PRKAA2, RYR1, KCNH2, SLC4A1, ABCB6, COL4A5, MCM3AP, MB, KCNE3, HLA-B

Link: https://www.disgenet.org/browser/0/1/0/C0030443
